Disease: Coronary Artery Disease, Autosomal Dominant 2
Species: Rattus norvegicus
Database: Rat Genome Database disease ontology annotations
Identifier: DOID:9002374
Synonyms: ADCAD2
Parent terms: is a coronary artery disease; is a myocardial infarction
Evidence codes: ISO sequence orthology

Genes annotated directly (2):
- Cad (carbamoyl-phosphate synthetase 2, aspartate transcarbamylase, and dihydroorotase): ISO from ClinVar PMID:25741868
- Lrp6 (LDL receptor related protein 6): ISO from CTD; ISO from OMIM; ISO from ClinVar PMID:23703864
